Fanconi renotubular syndrome 1
Danio rerio, Alliance of Genome Resources disease annotations

A Fanconi syndrome that has material basis in heterozygous mutation in the GATM gene on chromosome 15q21.

Identifier: DOID:0080757
Synonyms: FRTS1
Parent terms: is a autosomal dominant disease; is a Fanconi syndrome
Evidence codes: IEA electronic annotation

Associated genes (1):
- gatm (glycine amidinotransferase (L-arginine:glycine amidinotransferase)): implicated via orthology, IEA based on GATM (Hsa)
